Organism: Homo sapiens
Source: miEAA, GO Annotations indirect mature

microRNAs (10):
hsa-miR-153-5p, hsa-miR-369-3p, hsa-miR-374a-5p, hsa-miR-374b-5p, hsa-miR-377-3p, hsa-miR-4517, hsa-miR-494-3p, hsa-miR-5583-3p, hsa-miR-5692b, hsa-miR-5692c

microRNA set: prolactin secreting cell differentiation (GO:0060127)
